(R)-9b
Homo sapiens, Probes & Drugs

Targets (10):
- ABL1 (ABL proto-oncogene 1, non-receptor tyrosine kinase): biochemical pActivity 6.69
- ALK (ALK receptor tyrosine kinase): biochemical pActivity 6.84
- CHEK1 (checkpoint kinase 1): biochemical pActivity 6.81
- FGFR1 (fibroblast growth factor receptor 1): biochemical pActivity 6.8
- JAK2 (Janus kinase 2): biochemical pActivity 8.22
- LCK (LCK proto-oncogene, Src family tyrosine kinase): biochemical pActivity 6.87
- ROS1 (ROS proto-oncogene 1, receptor tyrosine kinase): biochemical pActivity 6.91
- SRC (SRC proto-oncogene, non-receptor tyrosine kinase): biochemical pActivity 6.36
- TNK2 (tyrosine kinase non receptor 2): biochemical pActivity 7.24
- TYK2 (tyrosine kinase 2): biochemical pActivity 8.3
